# platelet formation

Organism: Sus scrofa
Source: Gene Ontology annotations
Aspect: biological process
Evidence codes: IBA biological aspect of ancestor; IEA electronic annotation; ISS sequence or structural similarity

The process in which platelets bud from long processes extended by megakaryocytes.

Genes annotated directly (6):
- CLEC1B (C-type lectin domain family 1 member B): involved in, IBA
- MEF2C (myocyte enhancer factor 2C): involved in, ISS
- MPIG6B (megakaryocyte and platelet inhibitory receptor G6b): involved in, IBA
- MPL (MPL proto-oncogene, thrombopoietin receptor): involved in, IBA
- NBEAL2 (neurobeachin like 2): involved in, IBA; IEA
- TPM4 (tropomyosin 4): involved in, ISS

Genes annotated directly: involved in, IEA (5):
GATA1, MYH9, PTPRJ, TUBB1, ZFPM1

Identifier: GO:0030220
Synonyms: platelet extrusion
Parent terms: is a myeloid cell differentiation; is a anatomical structure formation involved in morphogenesis; part of platelet morphogenesis
